# methyl salicylate esterase activity

Organism: Arabidopsis thaliana
Source: Gene Ontology annotations
Aspect: molecular function
Evidence codes: EXP inferred from experiment; IBA biological aspect of ancestor; IDA direct assay; IEA electronic annotation; IMP mutant phenotype

Catalysis of the reaction: H2O + methyl salicylate = H+ + methanol + salicylate.

Genes annotated directly (5):
- ACL (acetone-cyanohydrin lyase): enables, IDA PMID:18467465; IBA; IEA
- MES1 (methyl esterase 1): enables, IDA PMID:18467465; IBA; IEA
- MES4 (methyl esterase 4): enables, IDA PMID:18467465; IBA; IEA
- MES7 (methyl esterase 7): enables, EXP PMID:18467465; IMP PMID:18643994; IBA; IEA
- MES9 (methyl esterase 9): enables, EXP PMID:18467465; IMP PMID:18643994; IBA; IEA

Genes annotated directly: enables, IBA (14):
- MES14 (methyl esterase 14)
- MES10 (methylesterase)
- MES11 (methyl esterase 11)
- MES6 (methyl esterase 6)
- MES15 (methyl esterase 15)
- MES18 (methyl esterase 18)
- MES17 (methyl esterase 17)
- MES19 (methyl esterase 19)
- MES13 (methyl esterase 13)
- MES16 (methyl esterase 16)
- MES3 (methyl esterase 3)
- MES8 (methyl esterase 8)
- MES12 (methyl esterase 12)
- MES5 (methyl esterase 5)

Identifier: GO:0080031
Synonyms: MESA esterase activity; methyl SA esterase activity; methylsalicylate esterase activity; salicylic acid methyl ester esterase activity
Parent terms: is a carboxylic ester hydrolase activity
